# hindlimb morphogenesis

Organism: Rattus norvegicus
Source: Gene Ontology annotations
Aspect: biological process
Evidence codes: IEA electronic annotation; ISO sequence orthology

The process in which the anatomical structures of the hindlimb are generated and organized.

Genes annotated directly (3):
- Sall3 (spalt-like transcription factor 3): acts upstream of or within, ISO | involved in, IEA
- Tfap2b (transcription factor AP-2 beta): involved in, ISO
- Sall1 (spalt-like transcription factor 1): acts upstream of or within, ISO | involved in, IEA

Genes annotated directly: acts upstream of or within, ISO (8):
Bmpr1a, Fmn1, Gdf5, Hoxd10, Hoxd9, Pitx1, Ptch1, Twist1

Further genes annotated to more specific terms (35):
- Aff3 (ALF transcription elongation factor 3)
- Alx3 (ALX homeobox 3)
- Alx4 (ALX homeobox 4)
- Bmp4 (bone morphogenetic protein 4)
- Chd7 (chromodomain helicase DNA binding protein 7)
- Ctnnb1 (catenin beta 1)
- Dicer1 (dicer 1 ribonuclease III)
- Fgf4 (fibroblast growth factor 4)
- Fgf8 (fibroblast growth factor 8)
- Gnas (GNAS complex locus)
- Gpc3 (glypican 3)
- Large1 (LARGE xylosyl- and glucuronyltransferase 1)
- Lrp6 (LDL receptor related protein 6)
- Mecom (MDS1 and EVI1 complex locus)
- Med1 (mediator complex subunit 1)
- Mir23a (microRNA 23a)
- Mmp13 (matrix metallopeptidase 13)
- Msx1 (msh homeobox 1)
- Msx2 (msh homeobox 2)
- Notch1 (notch receptor 1)
- Osr1 (odd-skipped related transcription factor 1)
- Osr2 (odd-skipped related transcription factor 2)
- Pitx2 (paired-like homeodomain 2)
- Rarb (retinoic acid receptor, beta)
- Rarg (retinoic acid receptor, gamma)
- Rpgrip1l (Rpgrip1-like)
- Rspo2 (R-spondin 2)
- Shh (sonic hedgehog signaling molecule)
- Smarca4 (SWI/SNF related BAF chromatin remodeling complex subunit ATPase 4)
- Tbx3 (T-box transcription factor 3)
- Tbx4 (T-box transcription factor 4)
- Tp63 (tumor protein p63)
- Wnt3 (Wnt family member 3)
- Wnt7a (Wnt family member 7A)
- Zbtb16 (zinc finger and BTB domain containing 16)

Identifier: GO:0035137
Parent terms: is a limb morphogenesis
Child terms with annotated genes: embryonic hindlimb morphogenesis (35); post-embryonic hindlimb morphogenesis (2)
